GO term: otic vesicle development
Species: Rattus norvegicus
Database: Gene Ontology annotations
Description: The process whose specific outcome is the progression of the otic vesicle over time, from its formation to the mature structure. The otic vesicle is a transient embryonic structure formed during development of the vertebrate inner ear.
Identifier: GO:0071599
Parent terms: is a sensory organ development; is a tube development; is a inner ear development; is a epithelium development
Child terms with annotated genes: otic vesicle morphogenesis (9)
Aspect: biological process
Evidence codes: IEA electronic annotation; ISO sequence orthology

Genes annotated directly (3):
- Pax8 (paired box 8): involved in, ISO
- Col2a1 (collagen type II alpha 1 chain): involved in, ISO
- Sox9 (SRY-box transcription factor 9): involved in, IEA; ISO

Genes annotated directly: acts upstream of or within, ISO (4):
Eya1, Gata3, Get1, Six1

Further genes annotated to more specific terms (7):
- Fgf10 (fibroblast growth factor 10)
- Fgf3 (fibroblast growth factor 3)
- Fgf8 (fibroblast growth factor 8)
- Fgfr2 (fibroblast growth factor receptor 2)
- Hesx1 (HESX homeobox 1)
- Tbx1 (T-box transcription factor 1)
- Tcap (titin-cap)
